osilodrostat
Homo sapiens, Probes & Drugs

Targets (6):
- CYP11B1 (cytochrome P450 family 11 subfamily B member 1): inhibitor; biochemical pActivity 8.54; cellular pActivity 8.52; drug target
- CYP11B2 (cytochrome P450 family 11 subfamily B member 2): inhibitor; biochemical pActivity 9.7; cellular pActivity 9.04
- CYP17A1 (cytochrome P450 family 17 subfamily A member 1): biochemical pActivity 5.4
- CYP19A1 (cytochrome P450 family 19 subfamily A member 1): biochemical pActivity 5.8
- HRH1 (histamine receptor H1): biochemical pActivity 5.0
- KCNH2 (potassium voltage-gated channel subfamily H member 2): biochemical pActivity 4.71
